Organism: Homo sapiens
Source: Harmonizome dataset COMPARTMENTS Curated Protein Localization Evidence Scores
Set type: cellular component
Association: protein-cellular component associations by integrating evidence from manual literature curation
Measurement: association by literature curation

Genes (39):
- NDUFA11 (NADH:ubiquinone oxidoreductase subunit A11)
- NDUFA8 (NADH:ubiquinone oxidoreductase subunit A8)
- NDUFA9 (NADH:ubiquinone oxidoreductase subunit A9)
- NDUFS1 (NADH:ubiquinone oxidoreductase core subunit S1)
- NDUFS2 (NADH:ubiquinone oxidoreductase core subunit S2)
- NDUFS3 (NADH:ubiquinone oxidoreductase core subunit S3)
- NDUFS4 (NADH:ubiquinone oxidoreductase subunit S4)
- NDUFS5 (NADH:ubiquinone oxidoreductase subunit S5)
- NDUFS6 (NADH:ubiquinone oxidoreductase subunit S6)
- NDUFS7 (NADH:ubiquinone oxidoreductase core subunit S7)
- NDUFS8 (NADH:ubiquinone oxidoreductase core subunit S8)
- NDUFA10 (NADH:ubiquinone oxidoreductase subunit A10)
- NDUFC1 (NADH:ubiquinone oxidoreductase subunit C1)
- NDUFC2 (NADH:ubiquinone oxidoreductase subunit C2)
- NDUFAB1 (NADH:ubiquinone oxidoreductase subunit AB1)
- NDUFV3 (NADH:ubiquinone oxidoreductase subunit V3)
- NDUFV1 (NADH:ubiquinone oxidoreductase core subunit V1)
- NDUFB11 (NADH:ubiquinone oxidoreductase subunit B11)
- NDUFA1 (NADH:ubiquinone oxidoreductase subunit A1)
- NDUFA3 (NADH:ubiquinone oxidoreductase subunit A3)
- NDUFA2 (NADH:ubiquinone oxidoreductase subunit A2)
- NDUFA12 (NADH:ubiquinone oxidoreductase subunit A12)
- NDUFA13 (NADH:ubiquinone oxidoreductase subunit A13)
- NDUFAF1 (NADH:ubiquinone oxidoreductase complex assembly factor 1)
- NDUFB9 (NADH:ubiquinone oxidoreductase subunit B9)
- NDUFB8 (NADH:ubiquinone oxidoreductase subunit B8)
- NDUFB7 (NADH:ubiquinone oxidoreductase subunit B7)
- NDUFB6 (NADH:ubiquinone oxidoreductase subunit B6)
- NDUFB5 (NADH:ubiquinone oxidoreductase subunit B5)
- NDUFB4 (NADH:ubiquinone oxidoreductase subunit B4)
- NDUFB3 (NADH:ubiquinone oxidoreductase subunit B3)
- NDUFB2 (NADH:ubiquinone oxidoreductase subunit B2)
- NDUFB1 (NADH:ubiquinone oxidoreductase subunit B1)
- NDUFV2 (NADH:ubiquinone oxidoreductase core subunit V2)
- NDUFA6 (NADH:ubiquinone oxidoreductase subunit A6)
- NDUFA7 (NADH:ubiquinone oxidoreductase subunit A7)
- COXFA4 (cytochrome c oxidase associated subunit FA4)
- NDUFA5 (NADH:ubiquinone oxidoreductase subunit A5)
- NDUFB10 (NADH:ubiquinone oxidoreductase subunit B10)

Gene set: nadh dehydrogenase complex
An integral membrane complex that possesses NADH oxidoreductase activity. The complex is one of the components of the electron transport chain. It catalyzes the transfer of a pair of electrons from NADH to a quinone. (Gene Ontology, GO_0030964)
